Organism: Homo sapiens
Source: Enrichr library Virus-Host PPI P-HIPSTer 2020
Set type: human proteins that interact, or are predicted to interact, with a virus or viral protein
Resource: http://phipster.org/

Genes (30):
AFG2B, ARRB2, ATAD1, ATAD2, ATAD3A, ATM, BRCA1, FIGNL1, GRB2, KATNAL1, PAICS, PSMC1, PSMC2, PSMC3, PSMC4, SFN, SRC, STAT1, STAT3, TAP2, TERF1, TERF2, TK1, VCP, YWHAB,
YWHAE, YWHAG, YWHAH, YWHAQ, YWHAZ

Gene list: Human rhinovirus A74 2C (P2-C)
